Thoracic Injuries
Rattus norvegicus, Rat Genome Database disease ontology annotations

General or unspecified injuries to the chest area.

Identifier: DOID:9001954
Synonyms: Chest Injuries; Chest Injury; Thoracic Injury
Parent terms: is a Wounds and Injuries
Child terms with annotated genes: Lung Injury (331); Chest Trauma (1); Heart Injuries (14); Rib Fractures (1)
Further genes annotated only to more specific terms: 337
Evidence codes: IEP expression pattern

Genes annotated directly (1):
- Ccr2 (C-C motif chemokine receptor 2): IEP PMID:20543668
